calcium channel regulator activity (GO:0005246)
Mus musculus, miEAA, GO Annotations indirect mature

microRNAs (71):
- mmu-let-7b-5p
- mmu-miR-1192
- mmu-miR-127-3p
- mmu-miR-129-5p
- mmu-miR-136-5p
- mmu-miR-15a-5p
- mmu-miR-181a-5p
- mmu-miR-185-5p
- mmu-miR-1896
- mmu-miR-1950
- mmu-miR-19b-3p
- mmu-miR-203-3p
- mmu-miR-223-3p
- mmu-miR-24-3p
- mmu-miR-26a-5p
- mmu-miR-297a-5p
- mmu-miR-297b-5p
- mmu-miR-297c-5p
- mmu-miR-298-5p
- mmu-miR-301b-3p
- mmu-miR-3078-5p
- mmu-miR-30a-5p
- mmu-miR-30b-5p
- mmu-miR-30c-5p
- mmu-miR-30d-5p
- mmu-miR-30e-5p
- mmu-miR-324-3p
- mmu-miR-339-5p
- mmu-miR-344d-3p
- mmu-miR-344e-3p
- mmu-miR-3473a
- mmu-miR-380-3p
- mmu-miR-384-3p
- mmu-miR-384-5p
- mmu-miR-3969
- mmu-miR-410-3p
- mmu-miR-423-3p
- mmu-miR-425-5p
- mmu-miR-450b-5p
- mmu-miR-466b-3p
- mmu-miR-466c-3p
- mmu-miR-466d-5p
- mmu-miR-466f-3p
- mmu-miR-466i-5p
- mmu-miR-466k
- mmu-miR-466l-5p
- mmu-miR-466p-3p
- mmu-miR-467f
- mmu-miR-495-3p
- mmu-miR-5098
- mmu-miR-5101
- mmu-miR-5123
- mmu-miR-5125
- mmu-miR-5128
- mmu-miR-592-5p
- mmu-miR-669b-5p
- mmu-miR-669f-3p
- mmu-miR-669n
- mmu-miR-692
- mmu-miR-703
- mmu-miR-709
- mmu-miR-742-3p
- mmu-miR-743a-3p
- mmu-miR-743b-3p
- mmu-miR-758-3p
- mmu-miR-7a-1-3p
- mmu-miR-7a-2-3p
- mmu-miR-804
- mmu-miR-876-5p
- mmu-miR-882
- mmu-miR-9-5p
